Relations of Homo sapiens GAPDHP65 in curated interaction databases, through Pathway Commons

GAPDHP65 interacts with AGO2 (BioGRID) [PMID 29955039].